Organism: Homo sapiens
Source: Enrichr library Rummagene kinases
Set type: gene sets mined from supplementary tables of open-access papers
Resource: https://rummagene.com/

Genes (24):
ABRAXAS1, ATM, ATR, BARD1, BRCA1, BRCA2, BRIP1, CHEK2, ERCC2, FANCC, FANCD2, FANCE, FANCG, FANCL, FANCM, MRE11, NBN, PMS2, RAD50, RAD51C, RAD51D, STK11, TP53, XRCC1

Set: PMC9043949-Table 1.docx-0-Supplementary Table 64 DDR Gene Mutations Detected In 57 Patients DDR1
Study: PMC9043949
